Relations of Homo sapiens KDM2B in curated interaction databases, through Pathway Commons

KDM2B interacts with ACBD3 (BioGRID) [PMID 26344197]; ALG13 (BioGRID) [PMID 29395067]; AR (IntAct/BioGRID) [PMID 33640491]; BCL6 (BioGRID) [PMID 29352142]; BCOR (IntAct/BioGRID) [PMID 16943429, 24981860, 25533466, 26496610, 26687479, 27505670 and 2 more]; BCORL1 (IntAct/BioGRID) [PMID 24981860]; BMI1 (BioGRID) [PMID 24981860]; CBX2 (BioGRID) [PMID 24981860]; CBX3 (IntAct/BioGRID) [PMID 24981860]; CBX4 (IntAct/BioGRID) [PMID 27705803]; CBX6 (BioGRID) [PMID 24981860, 33961781]; CBX8 (IntAct/BioGRID) [PMID 24981860, 27705803]; CEBPE (IntAct/BioGRID) [PMID 20211142]; CENPA (BioGRID) [PMID 34079125]; COIL (BioGRID) [PMID 34079125]; CREBBP (BioGRID) [PMID 31531877]; CSNK2A2 (BioGRID) [PMID 24981860]; CTBP1 (IntAct/BioGRID) [PMID 35016035, 36688959]; CUL1 (BioGRID) [PMID 17704768, 26725323]; E2F6 (BioGRID) [PMID 24981860]; ECPAS (BioGRID) [PMID 20682791]; ELF4 (IntAct/BioGRID) [PMID 35140242]; ELK3 (IntAct/BioGRID) [PMID 35140242]; EN1 (IntAct/BioGRID) [PMID 35140242]; ERG (IntAct/BioGRID) [PMID 35140242].
KDM2B interacts with ESR1 (IntAct/BioGRID) [PMID 31527615]; ESR2 (BioGRID) [PMID 29509190]; ESRRA (BioGRID) [PMID 33450359]; ETS1 (IntAct/BioGRID) [PMID 35140242]; ETV4 (IntAct/BioGRID) [PMID 35140242]; ETV7 (IntAct/BioGRID) [PMID 35140242]; EZH2 (BioGRID) [PMID 19202064]; FAM9B (BioGRID) [PMID 33961781]; FBRS (BioGRID) [PMID 24981860]; FEV (IntAct/BioGRID) [PMID 35140242]; FOS (IntAct/BioGRID) [PMID 26725323, 35140242]; FOXI1 (IntAct/BioGRID) [PMID 35140242]; FOXL1 (IntAct/BioGRID) [PMID 35140242]; FOXQ1 (IntAct/BioGRID) [PMID 35140242]; GATA1 (IntAct/BioGRID) [PMID 35140242]; GATA2 (IntAct/BioGRID) [PMID 35140242]; GATA3 (IntAct/BioGRID) [PMID 35140242]; GCM1 (IntAct/BioGRID) [PMID 35140242]; GLI2 (IntAct/BioGRID) [PMID 35140242]; GLI3 (IntAct/BioGRID) [PMID 35140242]; GOLGA2 (IntAct/BioGRID) [PMID 29568061, 34079125]; H2AX (IntAct/BioGRID) [PMID 24981860, 29985131]; H2BC10 (BioGRID) [PMID 34079125]; H2BC4 (BioGRID) [PMID 34079125]; H2BC6 (BioGRID) [PMID 34079125].
KDM2B interacts with H2BC7 (BioGRID) [PMID 34079125]; H2BC8 (BioGRID) [PMID 34079125]; H3-3A (BioGRID) [PMID 36089195]; H3-3B (BioGRID) [PMID 36089195]; H3C1 (BioGRID) [PMID 17994099, 22825849, 31218831, 31531877, 36089195]; H3C10 (BioGRID) [PMID 17994099, 22825849, 31218831, 31531877, 36089195]; H3C11 (BioGRID) [PMID 17994099, 22825849, 31218831, 31531877, 36089195]; H3C12 (BioGRID) [PMID 17994099, 22825849, 31218831, 31531877, 36089195]; H3C13 (IntAct/BioGRID) [PMID 24981860]; H3C14 (IntAct/BioGRID) [PMID 24981860]; H3C15 (IntAct/BioGRID) [PMID 24981860]; H3C2 (BioGRID) [PMID 17994099, 22825849, 31218831, 31531877, 36089195]; H3C3 (BioGRID) [PMID 17994099, 22825849, 31218831, 31531877, 36089195]; H3C4 (BioGRID) [PMID 17994099, 22825849, 31218831, 31531877, 36089195]; H3C6 (BioGRID) [PMID 17994099, 22825849, 31218831, 31531877, 36089195]; H3C7 (BioGRID) [PMID 17994099, 22825849, 31218831, 31531877, 36089195]; H3C8 (BioGRID) [PMID 17994099, 22825849, 31218831, 31531877, 36089195]; H4C1 (BioGRID) [PMID 30804502]; H4C11 (BioGRID) [PMID 30804502]; H4C12 (BioGRID) [PMID 30804502]; H4C13 (BioGRID) [PMID 30804502]; H4C14 (BioGRID) [PMID 30804502]; H4C15 (BioGRID) [PMID 30804502]; H4C16 (BioGRID) [PMID 30804502]; H4C2 (BioGRID) [PMID 30804502].
KDM2B interacts with H4C3 (BioGRID) [PMID 30804502]; H4C4 (BioGRID) [PMID 30804502]; H4C5 (BioGRID) [PMID 30804502]; H4C6 (BioGRID) [PMID 30804502]; H4C8 (BioGRID) [PMID 30804502]; H4C9 (BioGRID) [PMID 30804502]; HDAC1 (BioGRID) [PMID 34709266]; HNF1A (IntAct/BioGRID) [PMID 35140242]; HNF1B (IntAct/BioGRID) [PMID 35140242]; HNF4A (IntAct/BioGRID) [PMID 35140242]; IRF4 (IntAct/BioGRID) [PMID 35140242]; ISX (IntAct/BioGRID) [PMID 35140242]; JUN (BioGRID) [PMID 17704768]; KAT5 (BioGRID) [PMID 31218831]; KDM1A (BioGRID) [PMID 34709266]; KLF12 (IntAct/BioGRID) [PMID 35140242]; KLF15 (IntAct/BioGRID) [PMID 35140242]; KLF16 (IntAct/BioGRID) [PMID 35140242]; KLF3 (IntAct/BioGRID) [PMID 35140242]; KLF4 (IntAct/BioGRID) [PMID 35140242]; KLF5 (IntAct/BioGRID) [PMID 35140242]; KLF8 (IntAct/BioGRID) [PMID 35140242]; L3MBTL2 (BioGRID) [PMID 24981860]; LHX1 (IntAct/BioGRID) [PMID 35140242]; LHX2 (IntAct/BioGRID) [PMID 35140242].
KDM2B interacts with LHX3 (IntAct/BioGRID) [PMID 35140242]; LHX4 (IntAct/BioGRID) [PMID 35140242]; LHX6 (IntAct/BioGRID) [PMID 35140242]; LZTR1 (IntAct/BioGRID) [PMID 20211142]; MGA (BioGRID) [PMID 24981860]; MYB (IntAct/BioGRID) [PMID 35140242]; MYC (IntAct/BioGRID) [PMID 30415952, 35140242]; MYOD1 (IntAct/BioGRID) [PMID 35140242]; NANOG (BioGRID) [PMID 26687479]; NEK4 (IntAct/BioGRID) [PMID 25798074]; NFIA (IntAct/BioGRID) [PMID 35140242]; NFIB (IntAct/BioGRID) [PMID 35140242]; NFIC (IntAct/BioGRID) [PMID 35140242]; NFIX (IntAct/BioGRID) [PMID 35140242]; NR3C1 (BioGRID) [PMID 31182584]; PARP1 (BioGRID) [PMID 34079125]; PAX2 (IntAct/BioGRID) [PMID 35140242]; PAX6 (IntAct/BioGRID) [PMID 35140242]; PAX7 (IntAct/BioGRID) [PMID 35140242]; PAX8 (IntAct/BioGRID) [PMID 35140242]; PAX9 (IntAct/BioGRID) [PMID 35140242]; PCGF1 (IntAct/BioGRID) [PMID 16943429, 22325352, 23395003, 24981860, 25533466, 26687479 and 6 more]; PCGF2 (BioGRID) [PMID 24981860]; PCGF3 (BioGRID) [PMID 22325352, 24981860]; PCGF5 (BioGRID) [PMID 24981860].
KDM2B interacts with PCGF6 (BioGRID) [PMID 24981860]; PHC1 (BioGRID) [PMID 24981860]; PHC2 (BioGRID) [PMID 24981860]; PHC3 (BioGRID) [PMID 24981860]; PHF21A (BioGRID) [PMID 34709266]; PLK1 (BioGRID) [PMID 31730000]; POLR1E (BioGRID) [PMID 34079125]; POLR1G (BioGRID) [PMID 34079125]; POU5F1 (BioGRID) [PMID 26687479]; PPARG (IntAct/BioGRID) [PMID 35140242]; PRDM1 (IntAct/BioGRID) [PMID 35140242]; RBX1 (IntAct/BioGRID) [PMID 26725323, 33692209]; RCOR1 (BioGRID) [PMID 34709266]; RIGI (BioGRID) [PMID 32513696]; RING1 (IntAct/BioGRID) [PMID 24981860, 27705803]; RNF2 (IntAct/BioGRID) [PMID 22325352, 23395003, 24457600, 24981860, 25533466, 26496610 and 2 more]; RTF2 (BioGRID) [PMID 33961781]; RYBP (IntAct/BioGRID) [PMID 22325352, 23395003, 24981860, 26186194, 27705803, 28514442 and 2 more]; S100B (BioGRID) [PMID 33961781]; SIN3A (BioGRID) [PMID 17704768]; SKP1 (IntAct/BioGRID) [PMID 16943429, 17463251, 17704768, 24981860, 25533466, 26725323 and 7 more]; SMG7 (BioGRID) [PMID 29395067]; SOX17 (IntAct/BioGRID) [PMID 35140242]; SOX2 (IntAct/BioGRID) [PMID 28794006, 35140242]; SOX5 (IntAct/BioGRID) [PMID 35140242].
KDM2B interacts with SOX6 (IntAct/BioGRID) [PMID 35140242]; SOX7 (IntAct) [PMID 35016035]; SOX9 (IntAct/BioGRID) [PMID 35140242]; SP7 (IntAct/BioGRID) [PMID 35140242]; SSX1 (BioGRID) [PMID 29502955]; SUPT5H (BioGRID) [PMID 29395067]; TBR1 (IntAct/BioGRID) [PMID 35140242]; TBXT (IntAct/BioGRID) [PMID 35140242]; TEAD1 (IntAct/BioGRID) [PMID 35140242]; TERF2IP (BioGRID) [PMID 34079125]; TIPARP (BioGRID) [PMID 35439318]; TLX1 (IntAct/BioGRID) [PMID 35140242]; TLX2 (IntAct/BioGRID) [PMID 35140242]; TLX3 (IntAct/BioGRID) [PMID 35140242]; TRIM25 (BioGRID) [PMID 29117863]; UBE2D1 (BioGRID) [PMID 22825849]; VIRMA (BioGRID) [PMID 29507755]; VSX1 (IntAct/BioGRID) [PMID 35140242]; XRCC5 (BioGRID) [PMID 29985131]; YAF2 (IntAct/BioGRID) [PMID 22325352, 24981860, 27684187, 27705803, 28514442, 33961781]; ZNF330 (BioGRID) [PMID 34079125]; ZRANB1 (BioGRID) [PMID 35944360].
KDM2B is in a complex with BCOR (IntAct/CORUM) [PMID 14681455, 16943429, 22325352, 27568929, 33202645, 34680880]; BCORL1 (IntAct) [PMID 14681455, 22325352, 27568929, 33202645, 34680880]; CUL1 (IntAct) [PMID 11961546, 14681455, 15520277, 33234069, 33692209]; HSPA8 (CORUM) [PMID 16943429]; PCGF1 (IntAct/CORUM) [PMID 14681455, 16943429, 22325352, 27568929, 33202645, 34680880]; RBX1 (IntAct) [PMID 11961546, 14681455, 15520277, 33234069, 33692209]; RING1 (IntAct/CORUM) [PMID 14681455, 16943429, 22325352, 27568929, 33202645, 34680880]; RNF2 (IntAct/CORUM) [PMID 14681455, 16943429, 22325352, 27568929, 33202645, 34680880]; RYBP (IntAct/CORUM) [PMID 14681455, 16943429, 22325352, 27568929, 33202645, 34680880]; SKP1 (IntAct/CORUM) [PMID 11961546, 14681455, 15520277, 16943429, 22325352, 27568929 and 4 more]; YAF2 (IntAct) [PMID 14681455, 22325352, 27568929, 33202645, 34680880].